# SF-295 cell

Organism: Homo sapiens
Source: Enrichr library Tissue Protein Expression from ProteomicsDB
Set type: proteins with high abundance in a cell line or tissue by mass spectrometry
Resource: https://www.proteomicsdb.org/

Genes (301):
MPHOSPH10, SKA1, STX2, APLF, CADPS, USP33, SPOCK1, DDX19A, MPP2, TFB1M, SLFN12L, SLC35A1, CLASRP, C9orf85, SLC17A9, CCNA2, MOBP, DAPP1, ZC3H7B, HOMER3, SNAI1, NRGN, METTL14, GPN2, DIAPH3,
SCT, MIGA1, MAP3K8, PTCD2, CLEC2B, DCAF8L2, QTGAL, CARD11, SLC16A2, SCARF2, ALAS2, TRAFD1, SNTA1, ATP13A4, SHQ1, BPIFB4, MICA, GDE1, PCDHGC3, CGREF1, ITPRIP, PRC1, SHCBP1, PEX13, ACTL8,
FAM162B, CXCR5, CEND1, FOXO6, MPV17L2, GIMAP2, THUMPD2, CD320, YJU2B, LZTS2, TAF7, SLC22A17, PTTG3P, B3GALNT2, SMURF2, RAB5IF, GPS2, ZNF404, CNEP1R1, LHFPL2, NSRP1, DCAF4L2, AQP6, CDH6, TRAPPC6A,
TNFRSF12A, NEMP1, FZD7, FKRP, ELAVL3, COLEC12, SFI1, MT1F, BEND7, ATP1B4, CKLF, SLC6A6, FRY, TTC23L, TP53, FBXW12, MFSD11, DNAJC18, YPEL5, MACO1, CYP4F11, KLHDC1, XYLT2, AMIGO2, CYP2U1,
UBE2J2, EVI5, FMC1, ARHGAP20, RHBDD1, BCL2L12, OR1L8, KLHDC4, NFAT5, KIF18A, SPAG5, C11orf65, HEMK1, SMAD3, PIGP, OR2L8, DENND5B, CDCP1, ADAMTS3, SLC14A1, PPFIA2, ANKRD52, GTPBP6, PIGB, ITM2A,
CTU2, PDE11A, KHDC4, TBC1D29P, STRA6, SLC35F2, INA, ATP6V0D2, ANKLE2, ATP7A, MRPL54, ZNF529, RRAD, PRM2, STX11, HILPDA, GLIPR1, CCDC146, TRMT61B, TXNDC15, BTBD16, RFLNB, IL13RA2, LARP6, ZNF426,
CKAP2, NGEF, CACHD1, STEAP2, TTLL3, CAMK2B, SLC36A4, IP6K1, EDIL3, ENGASE, CBY3, ANKRD62, TATDN2, DCC, VSTM4, RBL1, CTDNEP1, NPC1L1, LRTM3, KCNS1, MED31, TTC17, NDFIP1, C9orf163, MTLN,
SAXO1, TBCCD1, EP400, ERCC1, CHPT1, JOSD2, CCDC83, EML5, UBN2, GLCE, ANKRD34C, OR6C68, TRIAP1, SS18, DNLZ, MADD, TRHDE, PREX2, FAABTP, UQCC6, DHRS7C, KDM5C, PANX1, FAM181A, SCARA3,
SV2A, CERKL, RACGAP1, MED12, PRKCQ, POLR3K, TIPIN, MFSD1, TMEM131, ARMCX4, SLC25A37, FER1L6-AS2, ZFHX3, PWWP2B, GPM6A, CNTNAP1, GABARAPL3, TRIM67, NANOS1, SLC10A3, EPHA5, DDX52, EPHA7, SLC25A30, SNAPC4,
TMEM50A, TRIM38, DNAJC15, TMEM231, ANKS1B, IRF4, DCUN1D3, CCDC190, ZNF7, NICN1, ITGA4, CYP4Z2P, SLC7A11, ADGRG3, PLAU, NSUN6, RAD51D, SLC30A5, LIN7B, CFAP52, HBM, IGHMBP2, NKIRAS1, EAF1, RBIS,
ABCC3, RRN3, EXOC3L4, CFAP47, CHAF1B, NBR1, STEEP1, APC2, CCNB2, MT2A, PITPNC1, CASP4, SLC19A1, NUF2, TSPYL3, GPR119, SLC52A2, TSNAXIP1, CCDC120, TMEM161B, BET1L, DCBLD1, SERPINI2, B4GALNT1, TLCD3A,
SLC38A1, SEMA5A, SYNJ2, EGR4, CDC20, FRMD7, TGFB1, RNF139, PAPPA, STOX2, SLC20A1, KIF16B, INTS6L, MMP1, TMUB2, DNAJC30, SMAGP, DNAH5, WDR62, PIK3R5, AFF4, UBIAD1, GNB1L, P4HTM, FAM217A,
BRD8
